GO term: nitric oxide catabolic process
Species: Schizosaccharomyces pombe
Database: Gene Ontology annotations
Description: The chemical reactions and pathways resulting in the breakdown of nitric oxide, nitrogen monoxide (NO), a colorless gas only slightly soluble in water.
Identifier: GO:0046210
Synonyms: nitric oxide breakdown; nitric oxide catabolism; nitric oxide degradation
Parent terms: is a catabolic process; is a nitric oxide metabolic process
Aspect: biological process
Evidence codes: IBA biological aspect of ancestor

Genes annotated directly (1):
- yhb1 (nitric oxide dioxygenase): involved in, IBA
